Organism: Homo sapiens
Source: Harmonizome dataset Roadmap Epigenomics Cell and Tissue Gene Expression Profiles
Set type: cell type or tissue
Association: gene-cell type or tissue associations by differential expression of gene across cell types and tissues
Measurement: gene expression by RNA-seq

High expression (841):
TMEM164, MPRIP, NOAZFP, SSR3, PRKAR1A, MFN2, KLHL3, PALM2AKAP2, OGDH, NUDT4, NDRG4, EIF1B, RNF150, OXCT1, WDR31, POPDC2, PDP1, ADAMTS15, DUSP3, ZNF622, MARCHF3, COX5A, FHL1, CDIN1, PRDM11,
MYLK3, PPARA, RAD9B, MYL12A, PRKACA, TMX4, PDHA1, FBH1, SCN5A, TMEM65, SLC41A1, FITM2, TNNC1, DBT, UGP2, IDH2, SH3BP5L, NANOS1, CCNQ, EGLN3, MYO18B, IBA57, SLX9, OPA3, MED9,
STARD7, CKMT2, GCOM1, SMYD2, RHOQ, COX17, SYNPO2L, SLC45A4, TMEM127, CS, BCAP29, ZNF106, NDUFB10, MAPKAPK2, TPM1, CPEB4, KLHL31, COX5B, PPM1K, DERL1, FEM1A, ACOT11, DLAT, SLC8A1, APOOL,
ACTN2, SMG5, ACTA1, MYOM2, MTFR1L, COX10, NEBL, SLC25A4, NDUFA6, MYH7B, NEXN, MTCH1, NDUFS1, HIF1AN, SRF, ECSIT, MLYCD, NDUFA8, MTUS2, CYCS, UQCRC1, NEK7, CPTP, LRRC2, CSDC2,
DGKG, FUNDC2, LDB3, RBM20, NDUFV2, COX4I1, HK1, TIMM44, TUBA8, COQ9, PDLIM5, PDHX, AKAP6, TMEM38A, LMCD1, NUDT16, ASB1, FABP3, DAPK3, MYOM1, RNF10, HIPK2, TCAP, COQ10A, ADPRHL1,
NDUFAB1, KIAA0232, PROB1, ABLIM1, NDUFA1, ECH1, CTIF, COXFA4, FXR2, CIAO2B, TBC1D1, ACO2, SYPL2, MDH1, PXDNL, C19orf47, COX6C, ILRUN, PDK2, ABHD5, MTFP1, TSPAN9, KLHDC8B, ATP5PD, COX6B1,
TLL2, CRYAB, KRABD3, IGSF9B, ATPAF1, ATP5MC1, LARGE1, GPD1L, RILPL1, PDZD2, RGS9BP, PTDSS1, YJEFN3, PPP1R3F, PACSIN3, SDHA, NDUFB9, EXOC6B, SLC25A12, CDK2AP2, SLC4A3, JMJD6, ITGB1BP2, SLC2A4, DMPK,
CMYA5, FPGT-TNNI3K, ADCY6, F8, ZYG11B, PEX26, CFL2, ACADVL, CLIC4, ECI1, TMEM182, PRKAG2, S100A1, SPTB, TRIM54, UQCRQ, GFOD1, MIEF2, PKD1L1, BZW2, C3orf18, WNK1, NDUFA12, PALLD, PDE4DIP,
NDUFS5, GATD3, STBD1, OBSCN, AFAP1L1, DEXI, ATP5PO, GYS1, SPAG7, PLEKHO1, FILIP1, LYNX1, KCNIP2, CDC37L1, BCL2L13, MAP1LC3B2, INPP5A, UQCR10, DBNDD2, DNAJB5, HADHB, VDAC1, PPP2R3B, NDUFB7, LRRC39,
MAF1, VDAC2, BCO2, FGF18, ATP5F1A, SPATA24, GOT1, HMOX2, ATP6V1D, FITM1, RAMP1, DRC9, UBN1, C6orf136, OXCT2, USP31, NDUFS6, USP2, DIRAS1, GCDH, ADCY5, NDUFA13, ATP5MJ, NDUFV1, ATP2A2,
ATP5PF, USP13, ZBTB47, FAM20B, FAM47E, ALPK3, TIMM8B, RILP, GBE1, GRAMD4, SH3BGR, ENO3, RMND5A, RDH14, NDUFV3, MAVS, TARS3, MICAL3, AVEN, TMED1, DMD, NDUFS7, PPP1R3G, RHOBTB2, FHOD3,
NIPSNAP3B, UQCC1, CFAP61, MAPKAPK3, TACO1, ZBED1, AQP7, NIBAN1, B3GALNT1, PTGDS, AAMDC, NDUFA9, MRAS, ESRRA, MPC1, COQ3, AIFM1, AARSD1, MEF2A, GID4, OTUD1, NDUFA5, MTHFR, TIMM21, DCUN1D2,
CAVIN4, CORIN, NDUFS8, ATP5IF1, GATB, NDUFB4, SLMAP, PKP2, TMEM126A, TOMM40L, ATP5MK, PFKM, POMGNT1, TACC2, UQCRB, TSFM, PRADC1, TMEM245, ECHDC3, DNAJB4, DNAJA4, RAB21, MICOS10, PLA2G15, NTMT1,
PNPLA8, ITGA7, ELOC, MGST3, NRTN, DECR1, ANK1, ATP11A, ALKBH5, PTGR2, PEBP4, CCDC13, GPAT3, ATP5F1C, SNTA1, LRRC47, SLC25A11, TOM1L2, SYNPO, TIMMDC1, PPP2R5A, KCNE1, EEF1A2, HACD1, ARMH3,
ETFDH, SLC22A5, ST3GAL6, AFG3L2, FEM1C, CYP2J2, NFE2L1, CRIP2, AK1, NDUFB8, LAMA2, ADSS1, COPS8, EXOG, CUX1, SORBS1, MAFK, ATG4D, SHQ1, AGL, DYNC1LI1, CRYM, IQCJ-SCHIP1, BBS12, PINK1,
CD36, COX7B, EIF3K, NACC2, PLIN4, RRAD, IDH3A, CDK18, PPP1R12C, NDUFAF1, CASZ1, NDUFB6, MAP1LC3B, NDUFB3, SIPA1L2, UBR3, RNF14, APOO, USP28, NDUFC1, NIPSNAP2, THBS4, FLOT1, EPM2A, MUL1,
SPEG, DPY19L2, GYG1, SUCLG1, UBAC1, RRP12, MIGA2, DYNLL2, VPS13D, ABHD2, ENTPD6, NNT, C6orf89, MAST2, MARK3, ADCY9, TUBB4B, SAMTOR, FSTL3, HSDL2, GOT2, DAPK2, RNF207, XPR1, SHROOM4,
PYGM, ZNF672, FNIP2, GOLGA2, FH, SLAIN2, COQ7, SCHIP1, LRPAP1, FRMD3, SLC25A30, MPP3, RNF115, PTCD1, FASTKD1, NMNAT1, NDUFAF4, PTP4A3, RBPMS2, ZNF768, ST3GAL1, MICU2, NUDT7, ARHGAP10, MACROD1,
DGLUCY, KIFBP, MLF1, GSTO1, SH3GLB1, TGM2, FHL2, TMEM143, PAM, LETM1, AHSA1, MAP2K3, KLHL41, COQ8A, TMEM242, CYB5R1, UQCC2, MICOS13, RPP14, MTX2, ATP5MF-PTCD1, CHN2, NOL3, AKAP13, RAB3GAP1,
SETD3, STRN, ZBTB42, CISD1, ATP5MF, TMOD1, CORO6, GRPEL1, HSF1, MOCS1, MAP2K1, BEAN1, KCNJ11, MZT2A, EMILIN2, LMAN2L, GIN1, NDUFAF5, GALNT16, ABCF3, GAREM1, STRIP2, LDHD, SLC6A6, MAP7D1,
USP47, ATP5MG, PDHB, BTRC, KIF1C, COA8, PLCL1, RAB9B, P2RY2, CHADL, SLC12A4, PLIN2, SYNM, PPP1R12B, SLCO3A1, ANK3, SPRYD3, ABLIM2, LRRC49, ALKBH7, CAND2, CAMK2B, FBXL22, ARHGAP31, ATPAF2,
HCCS, CPT1B, PCDH9, CCDC9B, RGP1, COX7C, ACOT2, DPF3, ENDOG, MAPRE2, KPNA4, PANK4, EPS15L1, BAG3, ITGA9, LONP1, SLC25A34, YBX3, NHLRC2, TMEM9B, GLRX2, UBL4A, MEMO1, VCL, KRABD2,
BBS5, NEURL1B, MTIF3, NUDT8, PRKN, DNAL1, NDUFB5, DLG1, PTGES2, SUCLA2, ARHGAP35, LYPLAL1, DLST, SAMD4A, NF2, LYSMD1, REEP5, CHST7, SVIL, PPTC7, PCMT1, MITF, CNPPD1, PIK3R3, MCRIP2,
ERGIC2, TUFM, LRRFIP2, COX8A, LURAP1, EOLA1, DYNC2I1, NDUFA11, EIF2B3, ATG9A, CYC1, CD274, ATP6V1E1, DVL1, VLDLR, ATP5MC3, CILP, TRMT61B, GBA2, TRUB2, HSFX1, PHYH, EGLN1, DNAJB2, C6orf47,
ETFB, ATP5F1D, LMO7, KATNAL1, DNAJB9, MPC2, MMUT, SIRT5, DMAC2, CHCHD10, FAM174A, LENG1, NR1H2, SIRT4, PKIG, ABTB2, AURKAIP1, IMMT, SELENOW, ATP5F1B, OPHN1, SLC19A2, SGMS1, CCDC107, PNMT,
SCMH1, TOGARAM2, ATP5PB, ADHFE1, ACYP2, H2BC21, PPP1R13B, COA6, ACAT1, TRIM69, XRCC4, RDH5, DNAJC28, YIPF4, AIFM2, FYCO1, EMC3, SFXN4, SH3D19, MSRB2, MPV17L2, RGS3, PPARGC1B, YAF2, GMPR,
ECI2, PHPT1, ZBTB43, SLC4A1AP, SLC25A3, TP53INP2, BSG, FEM1B, ZBTB7B, POP4, CMC4, DLD, P2RX5, SLC1A3, FUT5, PDSS2, TNFRSF12A, SH3RF2, LLPH, LSM1, CRADD, TCP10L, GPT, COPS5, VWF,
PCOLCE2, FAF1, GUCD1, SDHD, MSANTD4, KTN1, CLGN, FMC1, INKA2, SLC12A7, TNS1, CCDC12, HAGH, ACBD5, TIMM8A, WBP4, LRSAM1, EVI5L, NDUFS3, TLCD4, COL5A3, CLEC16A, SNRNP25, PGM5, HIGD1A,
RAB12, ACOT13, ACSL1, ABCD3, CPAMD8, RSAD1, MTMR9, TTC1, CFLAR, SPMIP6, MIMS1, RDH13, ZNF404, ACACB, B4GALNT3, ARL6IP5, MTFR1, COBL, EIF5B, ATP1A3, BDH1, GADD45GIP1, MRPL12, TRAK1, ANKRD9,
MTRES1, HYAL1, ST3GAL4, NDUFS2, PPP1R42, CALU, CAST, SMIM13, DNAAF9, DGKD, SLC39A7, ARHGEF17, MTCP1, CRYBG3, PCNT, PIP5K1B, PRDX6, CRELD1, NFKBIB, PKIA, NUBP1, FAM110B, ZNF438, DNAJA2, PRX,
HEY2, GHITM, LIN9, EFNA5, NDUFB1, DOHH, MALSU1, SIK2, MRM3, NEIL2, ACOT9, TAX1BP1, ZC2HC1C, OPA1, TMEM223, USP38, ABCC9, UQCRH, DCAF6, HADHA, PTPRB, ACOT1, MOCS2, RTN4IP1, MYO16,
RASGRP3, STXBP6, QRSL1, MAPDA, CAMK2D, CNN1, SYNJ2BP, KANK3, C1QTNF1, RMDN1, UQCRFS1, HIGD2A, MELTF, TUSC2, STOML1, RERE, NKIRAS2, ST6GALNAC4, ZBTB38, FNDC5, LYRM7, EMC6, SSPN, MAST4, MAP3K6,
CD2BP2, ATP13A3, PDK4, MMRN2, LIMS2, OTUD7B, NHERF2, ITPRIP, METTL22, RCAN1, SLC30A3, GTF3A, EZR, PREB, CHPT1, SLC26A2, ALAS1, C19orf12, PPFIA4, GABARAPL1, AOPEP, SCX, TRIP10, PPIF, DPH2,
CMC2, VWA7, PGM1, TRAK2, CHMP4B, INSR, HTRA3, PAM16, SCN1B, BTNL9, KREMEN1, PLEKHF1, PDCD5, DNAJA3, PAIP2B, TANC1

Low expression (531):
SAXO5, C12orf75, MYB, CPNE1, SRSF9, TYMSOS, USP43, PAK1, SLC12A5, GRAMD2A, AP1S3, MREG, DDX25, AKR7A3, RHNO1, HPS4, RTKN2, EBPL, SLBP, SH2D6, EML4, IFT52, GLOD4, PRR19, KYAT3,
RASGRF1, GPR19, IP6K2, TMEM238, PRR5-ARHGAP8, TMEM128, HMGN1, DDX55, TRIM46, GNAQ, CPSF6, LPAR2, SAPCD1, ARHGAP8, LRRC37B, RNPEP, CELF5, CKLF, TRAF4, HSD17B6, PRPS2, TOP6BL, FBXO43, GBA1LP, PRR3,
RBM4, PABPC1L, XKR9, FBXL16, FANCG, CALML6, FCHSD1, LIG1, AP3B2, CENPW, DDB2, WHRN, PFKFB4, SNHG32, DEPDC7, AK8, CILK1, SRSF2, RBM14-RBM4, TMEM260, CCDC15, KCTD13, SLC30A7, RCE1, RAP2B,
HELLS, XPC, PCSK1N, PRKCQ, PIGB, HERPUD2, CKLF-CMTM1, TEX9, ARL6IP1, TMEM216, CEP164, PRR5, ZBTB2, TYMS, TROAP, GDAP1, L3MBTL3, GGT1, NOB1, RAB8A, CHD1L, GGTLC2, TRA2B, MSH5-SAPCD1, SETDB1,
PAN3, ESCO2, WNK4, BLOC1S4, NELFCD, RABL2B, ZNF425, AMMECR1, PABPC1, ZFP90, TAFA2, CFAP119, KCTD16, SNX5, LRGUK, ZCCHC7, EIF2AK2, MATN1, VWA5A, PRSS12, ANKRD31, ITGB3BP, KCNAB3, SEPTIN3, RRH,
DHRS2, SIMC1, WDR11, PWP1, STRC, C19orf48P, GLB1L, PGD, FAM110A, SPAG5, LBR, CDH3, CCNP, SKP2, IFT25, DCDC2, PANX2, NUP54, SPIN4, INTS14, PIGL, RBM4B, FAM86B2, CASP6, MSH5,
TMSB4XP4, FAM107B, RSPH14, RASA2, PRKAB1, FBL, AGBL2, KCNQ5, SLC35H1, REM2, PPP1R10, ZYG11A, VRK1, YTHDF2, ZNF581, KIF4A, CDH1, KIAA0319, TFAP4, ADGRF3, EFHC1, RBMX, CERS5, H3C13, MTFR2,
BRD2, CLK2, AGAP7P, ERGIC3, LASP1, YTHDF1, DIAPH3, CKAP2L, ATP6V1G2-DDX39B, SERP1, BAX, DGUOK, DUSP12, ROPN1L, PECR, RBM22, NUF2, TBX19, SNHG15, CORT, MED28, BCAS4, ADPGK, LDOC1, TWF1,
PHEX, TTLL9, UMPS, AKAP10, ZNF74, TMCO6, CCDC24, SNRPA, FAM24B, BRIP1, NRG4, NEFH, CACNB4, NICOL1, ATL1, MAPK15, TP53, DDX39B, ASB16-AS1, ZNF185, DEPDC1B, EXOSC10, CPNE7, COTL1, CNOT2,
NCOA5, ADPRM, SLC38A6, PASK, TRAF5, RAD54B, ZBTB14, ZCCHC8, ZNF789, ARL16, ATP8A2, CCDC120, INAVA, C10orf95, CENPS-CORT, NXT2, ADAR, PTPRA, FAM91A1, SMARCAL1, KIF20A, TMEM39B, TPM3, KCND1, LIN7C,
CELSR3, DISP3, C9orf163, NFXL1, CNIH2, CCNL1, RIBC2, BAIAP2L2, RFWD3, ADSS2, TBC1D3P2, TAC3, RAB27B, SPIRE2, CDC25C, IQCC, CHAF1B, BIRC5, HACD3, ZWINT, PAQR7, MIS18A, DNAJC9, MYBL2, BUB1B,
PAFAH1B3, ESPL1, TRIM59, NELL2, FHAD1, IQCB1, AGBL5, TMEM268, CUZD1, EIF2AK1, ZNF837, SLC37A3, BRCA2, APBA2, FAM117B, APEX1, FUBP3, ERCC6L, NEURL1, CTCF, RANBP1, CHEK2, MGAT5B, MOV10, ZNF3,
CDC20, RACK1, SRD5A1, CCNE2, SGO1, DLL3, CSNK1G3, DBF4, CCNG2, PARPBP, TMEM254, DALRD3, SH3BGRL, NUDT5, ASPHD2, RHOV, MYO15A, NEIL3, SEMA4G, FLVCR1, PAQR6, C17orf67, ZNF384, GINS2, NUSAP1,
CAD, SLC5A11, TNKS2, FANCD2, SPC25, TMSB10, LIPT2, NBPF12, ZC3HAV1, SIPA1L1, SESN3, CLSTN3, CMTM6, PTBP1, UHRF2, PTPN9, MICAL1, CD83, CDT1, CEP55, ZNF385C, MBIP, CCNA2, SPIDR, METTL9,
TCERG1, CAPRIN1, PPIL3, UNC5A, ATP13A4, GRID2IP, ATP2A1, H3-3B, METTL27, GOLGA7, SFPQ, NEK6, STIM2, KRTCAP3, ARF3, SLC25A6, MOSPD2, SRC, NBPF11, MAD2L1, SS18, TOR2A, CTPS2, MAN2A1, WBP1,
ZNF726, NEK2, NUP50, NUAK2, DRICH1, PBK, GLDC, TKFC, MEN1, CYSRT1, PRRC1, CEP78, SH3YL1, KDM4A, MYRF, SHANK2, RUMY4, PBX4, EHMT2, RAB8B, COX6B2, TMEM68, PLPP6, KLHL5, ZBTB21,
C17orf100, PLK1, CRACD, MAP4K5, UBE2C, CTAGE4, CCSAP, ZNF497, XYLB, SLC20A1, BUD13, CALML4, TTK, ARL6IP6, NCAPG, LRRC56, PCLAF, CFAP97, CIT, ESPN, CCDC14, MCM6, CFAP20DC, PCNX2, KNDC1,
ARL9, CCNB2, PDCL, DCP1B, OVOL2, PLD2, FSD1, AP1G2, BUB3, DRC2, CCDC77, DAPK1, SKA3, FAM111A, CNOT9, CENPM, UBA6, STK36, FOXM1, DNAH14, TGDS, GUSB, KIF11, CAP1, RGS9,
TRIM33, PALB2, PMAIP1, FIRRM, MYD88, ALDH18A1, MCM7, EIF2D, PABPC3, SLC18B1, H3C14, ZNF207, FBXO7, RCC2, NPTX1, FNDC11, TMTC4, CLCN2, HPS3, MST1, MARVELD3, OTUD5, HDAC3, FBXO41, TOP1MT,
GNAI3, ECD, HHIPL2, NOP56, RUMY3, PRG2, LHPP, SLC23A2, RRM2, TOP2A, CAMK4, NUDT11, EXO1, SHISA5, AXDND1, RUMY1, THOC2, FUS, TBP, CCDC138, NBEAL1, C1QTNF3, BASP1, DRD4, SMAD2,
DDX41, CGN, ATP11C, NEK8, KIFC1, RNF32, CABYR, THBS3, PLEKHH2, NONO, SLC27A2, RNF182, UBE2L6, NBR2, LETM2, TMC5, CDCA3, RIMBP3, PLPP5, LINC03124, TTC39B, MINAR1, TMEM123, SDC1, UTP18,
PTBP3, BICDL1, KNL1, SMPDL3B, HMGN2, MDK

Gene set: Left_Ventricle
The ventricles are the two lower chambers of the heart. The left ventricle is the chamber that receives blood from the left atrium and pumps it out under high pressure to the body via the aorta. (BRENDA Tissue and Enzyme Source Ontology, BTO_0001629)
